Transcription factor: ZBTB45 (zinc finger and BTB domain containing 45)
Species: Homo sapiens
Database: ChEA3 tissue library, upper GI
Content: genes co-expressed with the factor in samples of this tissue

Co-expressed genes (300):
GLUD1P6, TTC36, IL9RP3, RP11-77K12.5, RP11-407P15.1, RP11-250H24.2, FDPSP7, ZBTB32, RP11-343C2.9, CCDC196, RP11-508N22.9, TMEM61, RP3-465N24.5, DEFB109A, CSPG4P5, CYP4F2, AC130709.1, PRSS51, SPDYE18, LDHAL6B, IFNWP19, AC093724.2, POLDIP2, RP11-495P10.10, RP11-551L14.8,
KRT18P7, RP11-322E11.6, TUBA3D, AC092835.2, RP11-274B21.2, RP11-50E11.2, FAM91A3P, DDIT4L, CTD-2575K13.6, AF011889.5, TRIM17, BMS1P3, CDRT15, AC027682.1, SPDYE5, AGAP13P, UBE2L2, GAPDHS, HCG22, CATSPERZ, ACTG1P10, XXBAC-BPG181B23.6, RP11-885B4.2, IGHE, MALL,
DUXAP8, KRT8P46, AC010547.9, MED28P7, RP11-73B2.6, SPTLC1P1, KRTAP5-2, RNF2P1, RPL23AP1, NLRP3P1, HPD, PDZK1P1, CYP4F25P, RP11-55J15.2, NUP210P3, AP002884.2, UBE2L4, GRIFIN, RP11-274B21.13, AC018804.6, RP11-262H14.11, CLDN34, TPBGL, SAA4, RP11-84A14.6,
RBBP4P2, AQP2, RP11-141C7.5, RP11-69H7.2, BMS1P7, ANKRD20A17P, SAA2-SAA4, TSSK1B, RP11-392E22.5, AC096579.13, CTD-2547E10.6, GPR79P, CDRT15P1, FAM25BP, RP11-404P21.9, AC007228.8, AL450992.6, BP-2171C21.2, TSSK2, RP11-346M5.1, KRT18P60, CTC-250P20.2, CH17-478G19.2, PCBP2P1, RAB40AL,
IFITM4P, PPP1R2P1, CALML3, RP11-403I13.9, RP11-690I21.3, SIGLEC6, ZBTB45P2, OR5BA1P, PGBD4P3, RP11-403P17.5, RP11-369J21.13, CTD-2285G11.1, SIGLEC22P, SNX18P26, ACOT6, OR7E28P, WHR1B, XXBAC-BPG32J3.20, RP11-23J9.6, NBPF7P, HHATL, AC131097.4, RP11-236F9.2, ADAM21, TUBA3E,
AC003958.1, KRT41P, RP11-100G15.12, AP005242.1, RP11-58C22.1, UHRF2P1, MRPS6P2, AC007272.3, DPPA2P4, TRBV27, NBPF5P, AC010642.2, MT1DP, RP11-15B24.3, IGKJ2, RP3-511B24.5, TRGV2, IGKJ1, ANTXRLP1, CYP4A26P, AC068279.3, TP53TG3D, OR5BK1P, RNY4P13, MYOT,
RP11-303G3.6, HNRNPA1P7, RP11-106M3.2, ANTXRL, DEFB109B, ULK4P2, RP11-1036E20.7, RP11-702H23.2, AC114737.3, RP11-192N10.2, OR1H1P, ENPP7P4, AC007389.1, PARP4P3, C5orf67, GCSHP3, LDC1P, RP11-1221G12.2, OOSP1, ZBTB45P1, RP11-403I13.4, LGALS9B, CICP4, MYBPC1, REG3G,
RP11-231I13.2, SFTA3, RP11-645C24.4, RP11-65N13.6, RBMY2BP, OR8T1P, CYP27B1, RP11-96A1.4, AC144568.4, RBMY2CP, RBMY2DP, IGHGP, NUS1P2, TMSB4XP6, OR6E1P, VWFP1, RP11-157L3.6, RP5-1173I20.1, IGKJ4, CACNA1S, RIOX1, PCBP2, AC004381.8, IMPA1P1, RP11-723O4.3,
TTN, CTD-2313N18.7, RP11-23J9.7, TRGV1, BMS1P21, RP11-193F5.4, RP11-119F19.4, ANKRD18CP, RP11-402G3.5, HMGN2P28, AC055876.1, TRGV4, NRN1L, OR52V1P, OR5BT1P, FAM90A12, LRRC37A15P, KRT8P47, RNF126P1, ZNF705EP, TRGV5, RP11-848G14.2, CPSF1P1, CYP2G1P, FAM238A,
RP11-119D9.4, AC073464.7, UMOD, CPO, C3orf80, PKD1L3, AKR1C8, RP11-403F21.4, ST3GAL1P1, OPLAH, UBE2Q2P11, MAGEB17, KCNK4, CSPG4P13, RP11-12A20.11, IDO1, CYP4F23P, SLC6A21P, C3orf85, RPL29P23, FRG2KP, SYNM, MAL2, NDUFV2P1, CEACAM20,
RP11-132M7.2, SPATA20P1, TRGV3, OR6F1, RP11-506K19.1, KRT37, AF001550.9, FAM187B2P, HMGN2P27, HSD3BP5, DRC11L, RP11-402G3.3, CLCA3P, ZP3RP, KRT18P34, RP13-210D15.9, EIF4BP2, RP11-81A22.5, CSPG4P11, ORM1, AC012501.3, SYT14P1, RP11-119J18.1, HCG27, FGL1,
PFN1P10, UOX, SERTM2, HSFY2, BEND3P3, IGKV3OR2-268, RP13-228J13.10, SLC25A24P1, RP5-1065J22.4, DPYS, RP11-27I1.4, LILRA3, PDPK2P, XX-FW81066F1.2, VENTXP6, CTD-2007N20.1, RP13-210D15.4, CAPN3, IGKJ3, FAM25C, XIRP1, RPL23AP51, RP1-172N19.1, FMO2, MYH7
